Organism: Rattus norvegicus
Source: miRDB v6.0
Method: targets predicted by MirTarget, scored from 50 to 100; a score above 80 is most likely real

Predicted targets, score 80 to 90 (1):
Slc7a6os

microRNA: rno-miR-3584-3p
